# PHF21A (PHD finger protein 21A)

Organism: Homo sapiens
Source: ChEA3 tissue library, retina
Content: genes co-expressed with the factor in samples of this tissue

Co-expressed genes (300):
RBM33, KDM2A, PRDM2, SPEN, FOXJ3, SETD5, SRSF4, SMARCC2, CNOT4, NCOA6, POGZ, WNK1, HIP1, PUM1, GSK3B, ZNF641, ARID1A, USP42, GATAD2B, TFCP2, NAA40, DNAAF9, CBL, PFKFB3, FBXO42,
BAZ2A, MLLT10, PHF8, TSC1, SP1, TRIM44, CASK, SMG7, LUC7L2, CBFA2T2, MSL2, RIMS3, RSRC2, KANSL1, NR2C2, KANSL3, MKRN1, ZBTB40, SEMA6A, ANKHD1, DOCK3, RABGAP1, BSDC1, NFIL3, EMSY,
NOVA2, ZKSCAN8, TUT4, KMT2E, FCHSD2, RAB2B, KIAA1549, DCAF5, HECTD4, DMTF1, MDC1, DNAJB5, RALGAPA2, ADGRL2, PTCH1, CGN, CELF1, DNAI1, SNRNP200, KAT6B, RNF38, ZKSCAN1, SEPTIN6, FAM168A, TFAP2C,
INO80D, ANKZF1, ZNF609, CD200, UBXN7, UBXN2B, CLASP1, UBN2, DCP1A, NIPBL, ZNF318, ZNF767P, EPC2, PTPRO, RALGAPB, GTF2IP1, FNBP4, KMT5B, PRPF38A, PRRC2C, MED13L, PHC1, YTHDC1, AGAP4, MTERF4,
KDM3A, WAC, ATXN7, PARP6, CTCF, RBBP4, DYNC1LI2, MYSM1, RBM6, WDR27, MOB3B, FAM184A, TTC28, ZC3H13, EHBP1, STRIP1, RALGPS1, USP24, USP43, SRGAP3, CADM3, NCBP3, RND2, KAT6A, KMT2A,
NCAM1, AGO1, WASH5P, RPRD2, CHD2, CUX2, LATS1, GON4L, SH2D7, KIT, GPATCH8, BRAF, DCAF8, MYO1B, GPBP1L1, YLPM1, MAPK8, CNOT2, GRK3, INTS8, SEC61A2, RNF175, LDLRAD3, SSH2, LRRN3,
TSTD2, KIF5C, AGO4, PAN3, KIAA0408, WDR19, ARK2C, ZSWIM5, KMT2C, PHF2, TNKS, UPF2, R3HDM1, HEYL, ZNF589, SEZ6L, BACH2, CASTOR3P, PLEKHA8, NRG1, GABBR1, RP3-403A15.5, ZNF827, MYT1, PIK3C2B,
SETBP1, EPB41, TMTC2, ARMCX4, AGPAT4, JAKMIP2, WDR48, FXYD6, RBM22, ARRB2, SHISA7, IL18BP, TSPAN18, CTC1, ASTN1, ZNF182, ZNF608, TRIM52, FBXO11, ATF2, SOX2, RBM5, CLK1, GRIN3A, VPS8,
SLC35E2B, EP400, MAP6, ZIC2, GABBR2, TUT7, RNF144A, TRIM33, INPP4A, ZCCHC12, RGL4, C2orf68, SENP7, H1-0, ZKSCAN2, SLC25A27, ZNF266, EPC1, TMEM121B, GNAS, FSTL4, RP11-206L10.2, ZC3H11A, CEP95, STAG3,
SSBP3, CXXC4, CELSR3, FNBP1L, CASP9, MEX3A, CBFA2T3, NSD3, ZNF337, CHD8, RNPC3, NBPF12, MTMR4, TOX3, SORCS1, ZNF776, B4GALNT1, OSGEP, DACH1, WSB1, AIF1L, BCL9, PAX6, FNBP1, SRGAP2,
EP300, SRRM4, MAGI1, RNF214, C2CD5, CELF3, PCDH19, ZNF423, LRRC37B, TRIM24, CECR2, SMAD1, ARNT, OGT, CASC3, DENND5A, MEAF6, ABAT, QRICH1, AFG3L1P, TMEM169, PCGF3, NSG2, ZSCAN29, LRRC37BP1,
NR2C1, KBTBD2, LMBR1L, CELF2, KLHL14, CHTOP, ELAPOR2, BARHL2, DNMT3B, XPR1, SUPT7L, SON, TOX, AC240274.1, CDH20, PTPN5, CACNA2D2, NES, YPEL1, RALYL, WASF1, ADAM22, PSD2, MTA3, PAIP2
